Disease: Panic Disorder
Species: Homo sapiens
Database: DisGeNET, curated associations
UMLS: C0030319
Class: Mental or Behavioral Dysfunction

Associated genes (5):
- CCKBR (cholecystokinin B receptor): score 0.40; CTD; 1 papers
- COMT (catechol-O-methyltransferase): score 0.40; CTD; 0 papers
- ADORA2A (adenosine A2a receptor): score 0.37; CTD; 1 papers
- ADRA2A (adrenoceptor alpha 2A): score 0.31; CTD; 1 papers
- INS (insulin): score 0.30; CTD; 1 papers
